# adenosylmethionine decarboxylase activity

Organism: Pseudomonas aeruginosa PAO1
Source: Gene Ontology annotations
Aspect: molecular function
Evidence codes: IBA biological aspect of ancestor; IEA electronic annotation; IMP mutant phenotype

Catalysis of the reaction: S-adenosyl-L-methionine + H+ = S-adenosylmethioninamine + CO2.

Genes annotated directly (2):
- PA4773 (hypothetical protein): enables, IMP PMID:22155771; IEA; IBA
- speD (S-adenosylmethionine decarboxylase): enables, IEA; IBA

Identifier: GO:0004014
Synonyms: adenosyl methionine decarboxylase activity
Parent terms: is a carboxy-lyase activity
